Gene list: Hairy tongue
Species: Homo sapiens
Database: Enrichr library Rare Diseases AutoRIF Gene Lists
Set type: genes associated with a disease
Resource: https://amp.pharm.mssm.edu/geneshot/

Genes (45):
- AFP (alpha fetoprotein)
- AGA (aspartylglucosaminidase)
- ARC (activity regulated cytoskeleton associated protein)
- BAD (BCL2 associated agonist of cell death)
- BCR (BCR activator of RhoGEF and GTPase)
- C3 (complement C3)
- CASP3 (caspase 3)
- CCR2 (C-C motif chemokine receptor 2)
- CCS (copper chaperone for superoxide dismutase)
- CD14 (CD14 molecule)
- CD19 (CD19 molecule)
- CD1A (CD1a molecule)
- CD4 (CD4 molecule)
- CD40 (CD40 molecule)
- CD83 (CD83 molecule)
- CFP (complement factor properdin)
- EGFR (epidermal growth factor receptor)
- FAS (Fas cell surface death receptor)
- FGF2 (fibroblast growth factor 2)
- GAS6 (growth arrest specific 6)
- HES1 (hes family bHLH transcription factor 1)
- HP (haptoglobin)
- ITCH (itchy E3 ubiquitin protein ligase)
- KIT (KIT proto-oncogene, receptor tyrosine kinase)
- KLF4 (KLF transcription factor 4)
- KY (kyphoscoliosis peptidase)
- MAL (mal, T cell differentiation protein (MAL blood group))
- MERTK (MER proto-oncogene, tyrosine kinase)
- MLH1 (mutL homolog 1)
- MSH2 (mutS homolog 2)
- MSH6 (mutS homolog 6)
- MYC (MYC proto-oncogene, bHLH transcription factor)
- NOTCH1 (notch receptor 1)
- NUCLEOLIN (nucleolin multifunctional protein)
- PALM (paralemmin)
- PDLIM7 (PDZ and LIM domain 7)
- PELO (pelota mRNA surveillance and ribosome rescue factor)
- PIP (prolactin induced protein)
- POLK (DNA polymerase kappa)
- PRDM1 (PR/SET domain 1)
- SAG (S-antigen visual arrestin)
- SCT (secretin)
- TARS1 (threonyl-tRNA synthetase 1)
- TAT (tyrosine aminotransferase)
- TERT (telomerase reverse transcriptase)
